Organism: Homo sapiens
Source: Harmonizome dataset HMDB Metabolites of Enzymes
Set type: metabolite
Association: protein-metabolite associations by manual literature curation
Measurement: association by literature curation

Genes (34):
- CPT1A (carnitine palmitoyltransferase 1A)
- MOGAT3 (monoacylglycerol O-acyltransferase 3)
- LPL (lipoprotein lipase)
- CEL (carboxyl ester lipase)
- CPT1B (carnitine palmitoyltransferase 1B)
- PNPLA3 (patatin like domain 3, 1-acylglycerol-3-phosphate O-acyltransferase)
- LIPC (lipase C, hepatic type)
- APOB (apolipoprotein B)
- CD36 (CD36 molecule (CD36 blood group))
- CES1 (carboxylesterase 1)
- DGAT2 (diacylglycerol O-acyltransferase 2)
- CETP (cholesteryl ester transfer protein)
- APOA5 (apolipoprotein A5)
- APOA4 (apolipoprotein A4)
- MOGAT1 (monoacylglycerol O-acyltransferase 1)
- MTTP (microsomal triglyceride transfer protein)
- PNLIP (pancreatic lipase)
- LIPE (lipase E, hormone sensitive type)
- LIPF (lipase F, gastric type)
- PNLIPRP2 (pancreatic lipase related protein 2 (gene/pseudogene))
- APOE (apolipoprotein E)
- P4HB (prolyl 4-hydroxylase subunit beta)
- PLB1 (phospholipase B1)
- PNPLA4 (patatin like domain 4, phospholipase and triacylglycerol lipase)
- APOA1 (apolipoprotein A1)
- MOGAT2 (monoacylglycerol O-acyltransferase 2)
- LIPA (lipase A, lysosomal acid type)
- MGLL (monoglyceride lipase)
- SLC27A1 (solute carrier family 27 member 1)
- LIPG (lipase G, endothelial type)
- PNLIPRP1 (pancreatic lipase related protein 1)
- CPT2 (carnitine palmitoyltransferase 2)
- APOC3 (apolipoprotein C3)
- DGAT1 (diacylglycerol O-acyltransferase 1)

Gene set: TG(18:1(9Z)/22:5(4Z,7Z,10Z,13Z,16Z)/22:5(7Z,10Z,13Z,16Z,19Z))
Link: http://www.hmdb.ca/metabolites/HMDB50158
